# eye photoreceptor cell differentiation

Organism: Danio rerio
Source: Gene Ontology annotations
Aspect: biological process
Evidence codes: IEA electronic annotation; IMP mutant phenotype; ISS sequence or structural similarity

The process in which a relatively unspecialized cell acquires the specialized features of a photoreceptor cell, as found in the eye, the primary visual organ of most organisms.

Genes annotated directly (5):
- agtpbp1 (ATP/GTP binding carboxypeptidase 1): involved in, ISS
- apc (APC regulator of WNT signaling pathway): acts upstream of or within, IMP PMID:16938888
- bco1 (beta-carotene oxygenase 1): acts upstream of or within, IMP PMID:15654843
- dctn2 (dynactin subunit 2): acts upstream of or within, IMP PMID:19666822
- nkd1 (NKD inhibitor of WNT signaling pathway 1): involved in, IEA

Further genes annotated to more specific terms (45):
adgrv1 bbs5 cacna2d4a cacna2d4b cep290 chd7 crx dctn1a dctn1b dnmt3bb.2 dzank1 eys gdf6a ift57 ift88 insm1a irx1a kif17 mafba med24 med27 med29 neurod1 ninl nr2e3
pax6a poc5 popdc1 prom1a rpgrb rpgrip1 rx1 rx2 shha sigmar1 synj1 tbx2b toporsa ttll11 tulp1a tulp1b ush1c ush2a znf644a znf644b

Identifier: GO:0001754
Parent terms: is a photoreceptor cell differentiation; part of eye morphogenesis
Child terms with annotated genes: eye photoreceptor cell development (35); eye photoreceptor cell fate commitment (2); camera-type eye photoreceptor cell differentiation (27)
